# PMC2919646__F2

Organism: Homo sapiens
Source: Harmonizome dataset PFOCR Pathway Figure Associations 2023
Set type: pathway

Cystic Kidney Disease: the Role of Wnt Signaling (Pathway Figure Optical Character Recognition, )

Genes (16):
APC, BBS1, BBS10, BBS12, BBS4, DAAM1, GLIS2, GSK3B, NPHP3, OFD1, RAC1, TEF, TSC1, TSC2, UNK, VHL

Study: PMC2919646
Link: https://pfocr.wikipathways.org/figures/PMC2919646__F2.html
